# extracellular matrix assembly

Organism: Bos taurus
Source: Gene Ontology annotations
Aspect: biological process
Evidence codes: IBA biological aspect of ancestor; IEA electronic annotation; ISS sequence or structural similarity

The aggregation, arrangement and bonding together of the extracellular matrix.

Genes annotated directly (5):
- DERPC (DERPC proline and glycine rich nuclear protein): involved in, IBA
- HAS1 (hyaluronan synthase 1): involved in, IBA
- HAS2 (hyaluronan synthase 2): involved in, IBA; ISS
- QSOX2 (quiescin sulfhydryl oxidase 2): involved in, IBA
- TGFB1 (transforming growth factor beta 1): involved in, IEA; ISS

Genes annotated directly: involved in, IEA (6):
DAG1, ELN, GPM6B, HAS3, PRICKLE1, QSOX1

Further genes annotated to more specific terms (12):
- EMILIN1 (elastin microfibril interfacer 1)
- MYH11 (myosin heavy chain 11)
- LAMB4
- EFEMP2 (EGF containing fibulin extracellular matrix protein 2)
- LAMB1 (laminin subunit beta 1)
- TNXB (tenascin XB)
- LAMB3 (laminin subunit beta 3)
- FBLN5 (fibulin 5)
- LAMB2 (laminin, beta 2 (laminin S))
- MFAP4 (microfibril associated protein 4)
- MEGF9 (multiple EGF like domains 9)
- PXDN (peroxidasin)

Identifier: GO:0085029
Parent terms: is a cellular component assembly; is a extracellular matrix organization
Child terms with annotated genes: elastic fiber assembly (6); basement membrane assembly (6)
